centrosome cycle
Dictyostelium discoideum, Gene Ontology annotations

The cell cycle process in which centrosome duplication and separation takes place. The centrosome cycle can operate with a considerable degree of independence from other processes of the cell cycle.

Identifier: GO:0007098
Synonyms: centrosome organisation; centrosome organization
Parent terms: is a cell cycle process; is a microtubule organizing center organization
Child terms with annotated genes: centrosome duplication (4); centrosome separation (2)
Aspect: biological process
Evidence codes: IBA biological aspect of ancestor; IMP mutant phenotype

Genes annotated directly (11):
- cenB (hypothetical protein): acts upstream of or within, IMP PMID:19465563
- DDB_G0275495 (centrosomal protein 91 kDa): acts upstream of or within, IMP PMID:27005924
- DDB_G0278809 (centrosomal protein 148 kDa): involved in, IMP PMID:22223109
- DDB_G0283111 (centrosomal protein 75 kDa): involved in, IMP PMID:28104305
- DDB_G0285313 (hypothetical protein): involved in, IMP PMID:34572033; IBA
- DDB_G0289429 (hypothetical protein): acts upstream of or within, IMP PMID:22090348
- DDB_G0292142 (centrosomal protein 39 kDa): involved in, IMP PMID:28104305
- kif9 (kinesin family member 9): acts upstream of or within, IMP PMID:23161062
- ndrC (NDR family protein kinase): acts upstream of or within, IMP PMID:24986648
- nek2 (NEK family protein kinase): involved in, IMP PMID:11956323; IBA
- sun1 (SUN domain-containing protein 1): involved in, IMP PMID:19632001

Further genes annotated to more specific terms (4):
DDB_G0276805 dicA mtaA nudE
